Arctocephalus forsteri: curated Gene Ontology annotations
Source: UniProt-GOA
Evidence codes: ISS sequence or structural similarity

cytoplasm (cellular component, GO:0005737)
- SRY (Sex-determining region Y protein): located in, ISS

mitochondrial inner membrane (cellular component, GO:0005743)
- MT-CYB (Cytochrome b): located in, ISS
- MT-ND4L (NADH-ubiquinone oxidoreductase chain 4L): located in, ISS

nuclear speck (cellular component, GO:0016607)
- SRY: located in, ISS

nucleus (cellular component, GO:0005634)
- SRY: located in, ISS

respiratory chain complex I (cellular component, GO:0045271)
- MT-ND4L: part of, ISS

NADH dehydrogenase (ubiquinone) activity (molecular function, GO:0008137)
- MT-ND4L: enables, ISS
